protein targeting to Golgi apparatus
Rattus norvegicus, Gene Ontology annotations

The process of targeting specific proteins to the Golgi apparatus. Usually requires an organelle-specific protein sequence motif or a protein modification (for example a palmitoylation).

Identifier: GO:0140450
Parent terms: is a protein targeting; is a establishment of protein localization to organelle
Aspect: biological process
Evidence codes: ISO sequence orthology; ISS sequence or structural similarity

Genes annotated directly (3):
- Golph3 (golgi phosphoprotein 3): involved in, ISO
- Golph3l (golgi phosphoprotein 3-like): involved in, ISO
- Zdhhc15 (zDHHC palmitoyltransferase 15): involved in, ISS; ISO
